# hepatocyte differentiation

Organism: Macaca mulatta
Source: Gene Ontology annotations
Aspect: biological process
Evidence codes: IBA biological aspect of ancestor; IEA electronic annotation

The process in which a relatively unspecialized cell acquires the specialized features of a hepatocyte. A hepatocyte is specialized epithelial cell that is organized into interconnected plates called lobules, and is the main structural component of the liver.

Genes annotated directly (2):
- PCK1 (phosphoenolpyruvate carboxykinase 1): involved in, IBA
- PCK2 (phosphoenolpyruvate carboxykinase 2, mitochondrial): involved in, IBA

Genes annotated directly: involved in, IEA (4):
PROX1 PROX2 E2F8 E2F7

Identifier: GO:0070365
Synonyms: liver cell differentiation
Parent terms: is a epithelial cell differentiation; part of liver development
